Organism: Homo sapiens
Source: miEAA, NPInter mature

microRNAs (27):
- hsa-miR-129-2-3p
- hsa-miR-129-5p
- hsa-miR-135b-5p
- hsa-miR-18a-3p
- hsa-miR-18b-5p
- hsa-miR-199a-5p
- hsa-miR-199b-5p
- hsa-miR-19b-1-5p
- hsa-miR-216a-3p
- hsa-miR-217-5p
- hsa-miR-219a-5p
- hsa-miR-299-3p
- hsa-miR-301a-3p
- hsa-miR-335-3p
- hsa-miR-338-3p
- hsa-miR-3681-3p
- hsa-miR-371a-3p
- hsa-miR-377-3p
- hsa-miR-4735-5p
- hsa-miR-495-3p
- hsa-miR-543
- hsa-miR-5688
- hsa-miR-670-5p
- hsa-miR-6835-3p
- hsa-miR-7-2-3p
- hsa-miR-760
- hsa-miR-876-5p

microRNA set: LOC284801
